Organism: Gallus gallus
Source: Gene Ontology annotations
Aspect: molecular function
Evidence codes: IBA biological aspect of ancestor; IEA electronic annotation

Genes annotated directly (4):
- DYNC1I1: enables, IBA; IEA
- HOOK3 (hook microtubule tethering protein 3): enables, IEA
- WDR34 (WD repeat domain 34): enables, IBA; IEA
- WDR60 (WD repeat domain 60): enables, IEA; IBA

Genes annotated directly: enables, IBA (5):
WDR63, DYNC1I2, DNAI1, DNAI2, WDR78

GO term: dynein light chain binding
Binding to a light chain of the dynein complex.
Identifier: GO:0045503
Parent terms: is a protein binding
